MP:0000372 irregular coat pigmentation
Mus musculus, Enrichr library MGI Mammalian Phenotype 2017

Set type: genes associated with a phenotype

Genes (15):
- a (nonagouti)
- Atp7a (ATPase, copper transporting, alpha polypeptide)
- Bcl2 (B cell leukemia/lymphoma 2)
- Eda (ectodysplasin-A)
- Elovl3 (ELOVL fatty acid elongase 3)
- Frem2 (Fras1 related extracellular matrix protein 2)
- Kitl (kit ligand)
- Mitf (melanogenesis associated transcription factor)
- Nsdhl (NAD(P) dependent steroid dehydrogenase-like)
- Pepd (peptidase D)
- Pmel (premelanosome protein)
- Rpl38 (ribosomal protein L38)
- Slc45a2 (solute carrier family 45, member 2)
- Tbx15 (T-box 15)
- Tyr (tyrosinase)
